Relations of Homo sapiens CSDC2 in curated interaction databases, through Pathway Commons

CSDC2 interacts with INCA1 (IntAct/BioGRID) [PMID 32296183]; MAPT (IntAct) [PMID 35063084]; MEOX2 (IntAct/BioGRID) [PMID 25416956]; PIK3R1 (IntAct) [PMID 17474147]; PPP2R1A (IntAct/BioGRID) [PMID 25416956, 31515488, 32296183].